# Chemerin receptors (CMKLR)

Organism: Homo sapiens
Source: HGNC gene groups

Members (2):
- CMKLR1 (chemerin chemokine-like receptor 1)
- CMKLR2 (chemerin chemokine-like receptor 2)

Identifier: HGNC group 218
Parent terms: subgroup of G protein-coupled receptors, Class A rhodopsin-like
